Organism: Homo sapiens
Source: MSigDB 2026.2.Hs, GO biological process

Members (30):
ACVR1B, AKT1, ATF2, CADM4, CDK1, CDK10, CDK5R1, DMTN, EGF, HIPK3, IRGM, LMTK2, MAPK1, MAPK8, MYLK2, NLK, PARD3, PRKCD, PRKDC, SIRT2, STK11, STK33, STK39, STOX1, TBK1,
TNKS, TRIM6, TTC36, UBE2K, WNK3

Gene set: GOBP_PEPTIDYL_THREONINE_PHOSPHORYLATION
peptidyl-threonine phosphorylation
Exact source: GO:0018107
